PMC6547541-13059 2019 1713 MOESM2 ESM.xlsx-Clo DN-Unnamed 46
Homo sapiens, Enrichr library Rummagene signatures

Study: PMC6547541
Set type: gene sets mined from supplementary tables of open-access papers
Resource: https://rummagene.com/

Labelled down (33):
- TRIM8 (tripartite motif containing 8)
- RPS6KA4 (ribosomal protein S6 kinase A4)
- PIGO (phosphatidylinositol glycan anchor biosynthesis class O)
- ZFHX3 (zinc finger homeobox 3)
- ORC1 (origin recognition complex subunit 1)
- SPAG9 (sperm associated antigen 9)
- SLC35D2 (solute carrier family 35 member D2)
- MAP2K3 (mitogen-activated protein kinase kinase 3)
- RPL39 (ribosomal protein L39)
- PLEC (plectin)
- SYVN1 (synoviolin 1)
- RBPJ (recombination signal binding protein for immunoglobulin kappa J region)
- ZBTB7A (zinc finger and BTB domain containing 7A)
- PBX1 (PBX homeobox 1)
- NME1-NME2 (NME1-NME2 readthrough)
- RPIA (ribose 5-phosphate isomerase A)
- SAMHD1 (SAM and HD domain containing deoxynucleoside triphosphate triphosphohydrolase 1)
- ZBTB16 (zinc finger and BTB domain containing 16)
- NME2P1 (NME2 pseudogene 1)
- TAF1C (TATA-box binding protein associated factor, RNA polymerase I subunit C)
- TRIB2 (tribbles pseudokinase 2)
- TCERG1 (transcription elongation regulator 1)
- WIPF2 (WAS/WASL interacting protein family member 2)
- PTK2B (protein tyrosine kinase 2 beta)
- TICAM1 (TIR domain containing adaptor molecule 1)
- SNRNP70 (small nuclear ribonucleoprotein U1 subunit 70)
- TMEM201 (transmembrane protein 201)
- DENND2B (DENN domain containing 2B)
- NME2 (NME/NM23 nucleoside diphosphate kinase 2)
- RPS6KB2 (ribosomal protein S6 kinase B2)
- SLC25A30 (solute carrier family 25 member 30)
- VARS2 (valyl-tRNA synthetase 2, mitochondrial)
- SP1 (Sp1 transcription factor)
